# progeria

Organism: Xenopus tropicalis
Source: Alliance of Genome Resources disease annotations
Evidence codes: IEA electronic annotation

A progeroid syndrome characterized by extreme short stature, low body weight, early loss of hair, lipodystrophy, scleroderma, decreased joint mobility, osteolysis, and facial features that resemble aged persons that has material basis in mutation in the LMNA gene on chromosome 1q22.

Associated genes (13):
- polg (polymerase (DNA) gamma, catalytic subunit): implicated via orthology, IEA based on MIP1 (Sce)
- mtx2 (metaxin 2): implicated via orthology, IEA based on MTX2 (Hsa)
- sirt6 (sirtuin 6): implicated via orthology, IEA based on Sirt6 (Mmu)
- pold1 (polymerase (DNA directed), delta 1, catalytic subunit): implicated via orthology, IEA based on POLD1 (Hsa)
- zmpste24 (zinc metallopeptidase STE24): implicated via orthology, IEA based on STE24 (Sce), Zmpste24 (Mmu)
- lmnb2 (lamin B2): implicated via orthology, IEA based on LamC (Dme), lmn-1 (Cel)
- lmna (lamin A/C): implicated via orthology, IEA based on LMNA (Hsa), LamC (Dme), Lmna (Mmu), lmn-1 (Cel)
- gh2 (growth hormone 2): implicated via orthology, IEA based on GH1 (Hsa)
- pif1 (PIF1 5'-to-3' DNA helicase): implicated via orthology, IEA based on PIF1 (Sce)
- lmnb3 (lamin B3): implicated via orthology, IEA based on LamC (Dme), lmn-1 (Cel)
- pdgfrb (platelet-derived growth factor receptor, beta polypeptide): implicated via orthology, IEA based on PDGFRB (Hsa)
- vcpip1 (valosin containing protein (p97)/p47 complex interacting protein 1): implicated via orthology, IEA based on Vcpip1 (Mmu)
- lmnb1 (lamin B1): implicated via orthology, IEA based on LamC (Dme), lmn-1 (Cel)

Further genes annotated to more specific terms (5):
banf1, banf2, polr3a, slc25a24, sprtn

Identifier: DOID:3911
Synonyms: HGPS; Hutchinson-Gilford disease; Hutchinson-Gilford progeria syndrome; Hutchinson-Gilford Progeria Syndromes; Hutchinson-Gilford syndrome
Parent terms: is a autosomal dominant disease; is a progeroid syndrome; is a inherited metabolic disorder; is a Premature Aging; is a Laminopathies
Child terms with annotated genes: Fontaine progeroid syndrome (1); Wiedemann-Rautenstrauch syndrome (1); Ruijs-Aalfs syndrome (1); Progeria Syndrome, Childhood-Onset (2)
